Organism: Drosophila melanogaster
Source: Gene Ontology annotations
Aspect: biological process
Evidence codes: IBA biological aspect of ancestor; IDA direct assay; IEA electronic annotation; IMP mutant phenotype; ISS sequence or structural similarity

Genes annotated directly (11):
- Abcd1 (ATP binding cassette subfamily D member 1): involved in, IMP PMID:29739804
- Acsl (Acyl-CoA synthetase long-chain): involved in, IBA; IEA; ISS PMID:22758915
- bgm (bubblegum): involved in, IMP PMID:10373116; IMP PMID:29739804; IEA
- CG3961 (uncharacterized protein): involved in, IEA; ISS PMID:22758915
- CG6178 (uncharacterized protein): involved in, IDA PMID:15033536
- Elovl7: involved in, IMP PMID:29739804
- Fatp1: involved in, IBA; IEA
- Fatp2: involved in, IBA; IEA
- Fatp3: involved in, IBA; IEA
- hll (heimdall): involved in, IMP PMID:29739804; ISS
- pdgy (pudgy): involved in, IDA PMID:22275878; IBA

Genes annotated directly: involved in, IBA (12):
- CG5568 (uncharacterized protein)
- CG9993 (uncharacterized protein)
- Acsx1R (Acyl-CoA synthetase X1 R)
- CG18586 (uncharacterized protein)
- Acsx3 (Acyl-CoA synthetase X3)
- Acsx1L (Acyl-CoA synthetase X1 L)
- CG8834 (uncharacterized protein)
- Acsx2 (Acyl-CoA synthetase X2)
- CG4563 (uncharacterized protein)
- Acsx4 (Acyl-CoA synthetase X4)
- CG17999 (uncharacterized protein)
- CG4830 (uncharacterized protein)

Further genes annotated to more specific terms (7):
Baldspot, CG6149, CG3625, Elo68alpha, CDase, inaE, CG11601

GO term: long-chain fatty acid metabolic process
The chemical reactions and pathways involving a long-chain fatty acid. A long-chain fatty acid has an aliphatic tail containing 13 to 22 carbons.
Identifier: GO:0001676
Synonyms: long-chain fatty acid metabolism
Parent terms: is a fatty acid metabolic process
Child terms with annotated genes: arachidonate metabolic process (1); long-chain fatty acid catabolic process (4); long-chain fatty acid biosynthetic process (5)
